chemokine receptor transport out of membrane raft (GO:0032600)
Homo sapiens, miEAA, GO Annotations indirect mature

microRNAs (2):
hsa-miR-373-3p hsa-miR-34a-5p
